Brachydactyly type B
Homo sapiens, Enrichr library Rare Diseases GeneRIF ARCHS4 Predictions

Set type: genes associated with a disease
Resource: https://www.ncbi.nlm.nih.gov/gene/about-generif

Genes (200):
DLG5, ARHGAP35, CLMP, SLC9A2, MARCKSL1P2, IRS1, KRT19, ITPR3, MFN1, ERCC6, OSMR, FBLIM1, CLTC, SLC39A7, SERPINH1, EPPK1, RP11-292B8.2, RNF122, IBA57, PGR, ABL1, NABP1, MIXL1, LTBP1, AHNAK2,
PVR, MYO1B, JUP, FLNA, NDST1, CAPN2, CTNND1, SERPINA6, ARFGEF2, EIF4G1, SNX33, RAD23B, CANT1, ASAP3, CD151, IQGAP3, PTPN14, LAMB1, ATL3, HDLBP, SPATA4, FSTL1, SYT12, KIAA1671, DYNC1H1,
RRBP1, LAMB2, NHSL3, TMEM132A, CDC42BPB, EXT1, TEAD1, AFAP1, GANAB, ERLIN2, ITGA3, CYP4Z2P, PLAG1, SLC35E1, EPN3, LAMC1, MAVS, CHST3, AGRN, DAG1, ADAM9, RP11-154D6.2, RP5-928E24.4, BPNT1, NTNG1,
PTK7, AMOTL1, LRIG3, FKBP9, PLA2R1, TRAM2, RP11-628J14.1, SHC1, SACK1H, MYO1C, COL5A1, SPINT1, LDLR, EMP2, BCAR3, THSD4, SMTN, FOXA1, NOTCH2, RP11-179A10.2, PLOD1, SEMA3C, COL5A2, CAVIN1, ARHGEF12,
AVL9, PIEZO1, CNOT12, PCDHGB5, PLXNB2, LAMA5, CRIM1, RP11-484L7.1, PTPRF, HMGN1P14, FZD6, PLEC, TP53I3, PPARG, AHNAK, BCL9L, FBN1, CTNNA1, CTD-2299E8.1, NIBAN2, SRGAP1, PXDN, S100A16, FKBP10, SDC1,
BMP1, HUWE1, RP11-93O17.2, LMNA, SEMA3F, SHB, SH3BP4, SETD7, DOCK1, MARVELD1, SLC12A4, LURAP1L, CDH11, CDH1, MYOF, KIRREL1, ESYT2, FRMD6, KCNK2, LOXL2, DSP, SLC60A2P1, LPP, ACTN1, EVC,
ITGB1, CFAP251, TRIO, GRHL2, DLG1, HTATSF1P1, ERBB3, BCAM, SEC16A, PRLR, STC2, ARHGEF17, RHBDF1, RP11-24B13.2, YAP1, BLTP2, MBTPS1, XYLT2, COL4A5, FEM1A, ARHGEF10, NF1, KCTD3, CKAP4, GBP1P1,
EPHA2, GALNT10, FAT1, EPHB4, KIAA1217, BCAR1, PPP1R13L, ADCY6, ACTN4, CTD-2062F14.2, KTN1, ACACA, ESRP2, MGP, AJUBA, HEG1, PTPRK, GPR107, PARVA, NUBPL, LPIN3, IL6ST, ARHGAP29, ADAM15, B4GALT1
